Edf1 (endothelial differentiation-related factor 1)
Mus musculus, RegNetwork

Targets (8):
- Uqcr11 (ubiquinol-cytochrome c reductase, complex III subunit XI)
- Ndufb7 (NADH:ubiquinone oxidoreductase subunit B7)
- Uqcc2 (ubiquinol-cytochrome c reductase complex assembly factor 2)
- Pole (polymerase (DNA directed), epsilon)
- Ndufs8 (NADH:ubiquinone oxidoreductase core subunit S8)
- Psmb4 (proteasome (prosome, macropain) subunit, beta type 4)
- Stip1 (stress-induced phosphoprotein 1)
- Pold1 (polymerase (DNA directed), delta 1, catalytic subunit)
